Organism: Rattus norvegicus
Source: Alliance of Genome Resources disease annotations
Evidence codes: IEA electronic annotation

Associated genes (1):
- Gata6 (GATA binding protein 6): implicated via orthology, IEA based on GATA6 (Hsa)

Disease: atrial heart septal defect 9
An atrial heart septal defect that has material basis in heterozygous mutation in the GATA6 gene on chromosome 18q11.
Identifier: DOID:0110114
Synonyms: ASD9; atrial septal defect 9
Parent terms: is a autosomal dominant disease; is a atrial heart septal defect
